Gene list: nfixb
Species: Danio rerio
Database: FishEnrichr library GO Biological Process 2018
Set type: genes annotated to a Gene Ontology biological process

Genes (53):
- aire (autoimmune regulator)
- bcl11ba (BCL11 transcription factor B a)
- brd4 (bromodomain containing 4)
- cdk12 (cyclin dependent kinase 12)
- cdk13 (cyclin dependent kinase 13)
- ctnnb1 (catenin beta 1)
- ctnnb2 (catenin, beta 2)
- dhx9 (DExH-box helicase 9)
- ebf3a (EBF transcription factor 3a)
- ebf3b (EBF transcription factor 3b)
- egr1 (early growth response 1)
- foxo3a (forkhead box O3A)
- foxo3b (forkhead box O3b)
- gper1 (G protein-coupled estrogen receptor 1)
- gtf2a2 (general transcription factor IIA, 2)
- hey1 (hes related family bHLH transcription factor with YRPW motif 1)
- hey2 (hes related family bHLH transcription factor with YRPW motif 2)
- jund (JunD proto-oncogene, AP-1 transcription factor subunit)
- june (JunE proto-oncogene, AP-1 transcription factor subunit)
- klf2a (KLF transcription factor 2a)
- klf2b (KLF transcription factor 2b)
- LOC101882465 (gastrula zinc finger protein XlCGF49.1-like)
- LOC571865
- maml1 (mastermind-like transcriptional coactivator 1)
- maml3 (mastermind-like transcriptional coactivator 3)
- myog (myogenin)
- nfixa (nuclear factor I/Xa)
- nr1d1 (nuclear receptor subfamily 1, group d, member 1)
- nr5a2 (nuclear receptor subfamily 5, group A, member 2)
- nr5a5 (nuclear receptor subfamily 5, group A, member 5)
- onecut3a (one cut homeobox 3a)
- paf1 (PAF1 homolog, Paf1/RNA polymerase II complex component)
- pbx4 (pre-B-cell leukemia transcription factor 4)
- phf10 (PHD finger protein 10)
- pprc1 (PPARG related coactivator 1)
- prox1a (prospero homeobox 1a)
- prox3 (prospero homeobox 3)
- rxrab (retinoid x receptor, alpha b)
- rxrga (retinoid x receptor, gamma a)
- si:dkey-219c3
- skic8 (SKI8 subunit of superkiller complex)
- sox10 (SRY-box transcription factor 10)
- sox18 (SRY-box transcription factor 18)
- sox9a (SRY-box transcription factor 9a)
- sox9b (SRY-box transcription factor 9b)
- ss18 (SS18 subunit of BAF chromatin remodeling complex)
- ss18l2 (ss18, like 2)
- tcf3a (transcription factor 3a)
- tcf3b (transcription factor 3b)
- tead1a (TEA domain family member 1a)
- tead1b (TEA domain family member 1b)
- zgc:123305 (zgc:123305)
- znf692 (zinc finger protein 692)
